2 iron, 2 sulfur cluster binding
Candida parapsilosis CDC317, Gene Ontology annotations

Binding to a 2 iron, 2 sulfur (2Fe-2S) cluster; this cluster consists of two iron atoms, with two inorganic sulfur atoms found between the irons and acting as bridging ligands.

Identifier: GO:0051537
Synonyms: 2 Fe 2 S cluster binding; 2 iron, 2 sulphur cluster binding; 2Fe-2S cluster binding; diiron disulfide cluster binding; diiron disulphide cluster binding; iron-sulfur cluster 2Fe-2S binding
Parent terms: is a iron-sulfur cluster binding
Aspect: molecular function
Evidence codes: IEA electronic annotation

Genes annotated directly: enables, IEA (10):
AFL1 COX15 CPAR2_402730 CPAR2_800270 GRX3 HEM15 ISU1 RIP1 SDH2 YAH1
